# Six4

Organism: Drosophila melanogaster
Source: TFLink, small- and large-scale evidence

Targets (36):
aay Adck1 BcDNA.GH06717 Boot bves CAH3 CG13921 CG13921-RC CG1888 CG2004 CG2698 CG2930 CG2993 CG32115 CG42550-RA CG8079 CHMP2B Ciao1 Cyp6u1 dC1GalT6 gb Gprk2 Hexo2 HPS1 Hsp27
Kmn2 mRpL41 mtSSB pbl pdgy PNPase sgll Stt3A Tcs5 Ufsp1 yin
